Organism: Homo sapiens
Source: Enrichr library Rummagene signatures
Set type: gene sets mined from supplementary tables of open-access papers
Resource: https://rummagene.com/

Labelled down (16):
- PEPD (peptidase D)
- TSPAN13 (tetraspanin 13)
- TIMP3 (TIMP metallopeptidase inhibitor 3)
- BLNK (B cell linker)
- FRMD3 (FERM domain containing 3)
- CRIM1 (cysteine rich transmembrane BMP regulator 1)
- SERPINB8 (serpin family B member 8)
- ADAMTSL3 (ADAMTS like 3)
- SBF2 (SET binding factor 2)
- ITIH5 (inter-alpha-trypsin inhibitor heavy chain 5)
- MAPK8IP1 (mitogen-activated protein kinase 8 interacting protein 1)
- JAZF1 (JAZF zinc finger 1)
- TWIST1 (twist family bHLH transcription factor 1)
- ABHD14B (abhydrolase domain containing 14B)
- C1S (complement C1s)
- BAIAP2 (BAR/IMD domain containing adaptor protein 2)

Gene list: PMC3991658-pone.0095481.s003.docx-0-DOWN-REGULATED GENES N 147 8
Study: PMC3991658
